5031439G07Rik
Mus musculus, miEAA, NPInter mature

microRNAs (4):
- mmu-miR-145a-3p
- mmu-miR-145b
- mmu-miR-199a-3p
- mmu-miR-199b-3p
